Organism: Mus musculus
Source: Gene Ontology annotations
Aspect: cellular component
Evidence codes: IEA electronic annotation; ISO sequence orthology; ISS sequence or structural similarity; TAS traceable author statement

Genes annotated directly (4):
- Lamb1 (laminin B1): part of, TAS PMID:21421915; ISS; IEA; ISO
- Lama2 (laminin, alpha 2): part of, TAS PMID:21421915; IEA
- Lamc2 (laminin, gamma 2): part of, ISO
- Lamc1 (laminin, gamma 1): part of, TAS PMID:21421915; IEA

GO term: laminin-211 trimer
A laminin complex composed of alpha2, beta1 and gamma1 polypeptide chains.
Identifier: GO:0005607
Synonyms: laminin-2 complex; laminin-211 complex
Parent terms: is a laminin trimer
